# ISGF3 complex

Organism: Bos taurus
Source: Gene Ontology annotations
Aspect: cellular component
Evidence codes: IBA biological aspect of ancestor; IEA electronic annotation

A transcription factor complex that consists of a Stat1-Stat2 heterodimer and the IRF9 protein.

Genes annotated directly (1):
- STAT2 (signal transducer and activator of transcription 2): part of, IBA; IEA

Identifier: GO:0070721
Synonyms: interferon-stimulated gene factor 3 transcription complex
Parent terms: is a RNA polymerase II transcription regulator complex
